Organism: Homo sapiens
Source: Probes & Drugs

Targets (4):
- PGR (progesterone receptor): biochemical pActivity 4.66
- ADORA3 (adenosine A3 receptor): biochemical pActivity 4.7
- OPRK1 (opioid receptor kappa 1): biochemical pActivity 4.57
- NR1I2 (nuclear receptor subfamily 1 group I member 2): biochemical pActivity 5.01

Compound: CLOBENOSIDE
